LACTB2-AS1
Homo sapiens, Enrichr library lncHUB lncRNA Co-Expression

Set type: genes whose expression correlates most with the named gene across public RNA-seq samples
Resource: https://amp.pharm.mssm.edu/lnchub/

Genes (100):
- ABCC6 (ATP binding cassette subfamily C member 6)
- ACAA2 (acetyl-CoA acyltransferase 2)
- ACAD10 (acyl-CoA dehydrogenase family member 10)
- ACMSD (aminocarboxymuconate semialdehyde decarboxylase)
- ACSM2A (acyl-CoA synthetase medium chain family member 2A)
- ACSM2B (acyl-CoA synthetase medium chain family member 2B)
- ACSS2 (acyl-CoA synthetase short chain family member 2)
- ACTR3C (actin related protein 3C)
- AIFM1 (apoptosis inducing factor mitochondria associated 1)
- AMN (amnion associated transmembrane protein)
- ANKS4B (ankyrin repeat and sterile alpha motif domain containing 4B)
- ARSL (arylsulfatase L)
- BHMT2 (betaine--homocysteine S-methyltransferase 2)
- BKGD (beta-keto-L-gulonate decarboxylase)
- BLOC1S5 (biogenesis of lysosomal organelles complex 1 subunit 5)
- BPHL (biphenyl hydrolase like)
- C12orf43 (chromosome 12 open reading frame 43)
- CES2 (carboxylesterase 2)
- CHDH (choline dehydrogenase)
- CISD1 (CDGSH iron sulfur domain 1)
- CLRN3 (clarin 3)
- CLTRN (collectrin, amino acid transport regulator)
- CLYBL (citramalyl-CoA lyase)
- CMBL (carboxymethylenebutenolidase homolog)
- COQ9 (coenzyme Q9)
- CPT2 (carnitine palmitoyltransferase 2)
- CRLS1 (cardiolipin synthase 1)
- CRYL1 (crystallin lambda 1)
- CRYZ (crystallin zeta)
- DECR1 (2,4-dienoyl-CoA reductase 1)
- DLD (dihydrolipoamide dehydrogenase)
- DOK4 (docking protein 4)
- EHHADH (enoyl-CoA hydratase and 3-hydroxyacyl CoA dehydrogenase)
- FAHD1 (FAH domain containing oxaloacetate decarboxylase 1)
- GALK2 (galactokinase 2)
- GALM (galactose mutarotase)
- GDA (guanine deaminase)
- GIPC2 (GIPC PDZ domain containing family member 2)
- GK (glycerol kinase)
- GK3 (glycerol kinase 3)
- GLYAT (glycine-N-acyltransferase)
- GSTK1 (glutathione S-transferase kappa 1)
- HIBADH (3-hydroxyisobutyrate dehydrogenase)
- HNF1A (HNF1 homeobox A)
- HNF1B (HNF1 homeobox B)
- HNF4A (hepatocyte nuclear factor 4 alpha)
- HNF4G (hepatocyte nuclear factor 4 gamma)
- HOGA1 (4-hydroxy-2-oxoglutarate aldolase 1)
- IL17RB (interleukin 17 receptor B)
- IL32 (interleukin 32)
- IMPA2 (inositol monophosphatase 2)
- LACTB2 (lactamase beta 2)
- MACC1 (MET transcriptional regulator MACC1)
- MAIP1 (matrix AAA peptidase interacting protein 1)
- MGAT4B (alpha-1,3-mannosyl-glycoprotein 4-beta-N-acetylglucosaminyltransferase B)
- MIA2 (MIA SH3 domain ER export factor 2)
- MMAA (metabolism of cobalamin associated A)
- MSRB1 (methionine sulfoxide reductase B1)
- MTCH2 (mitochondrial carrier 2)
- MTFR1 (mitochondrial fission regulator 1)
- NIT2 (nitrilase family member 2)
- NR1H4 (nuclear receptor subfamily 1 group H member 4)
- OAF (out at first homolog)
- OCIAD2 (OCIA domain containing 2)
- PBLD (phenazine biosynthesis like protein domain containing)
- PDF (peptide deformylase, mitochondrial)
- PDZK1 (PDZ domain containing 1)
- PDZK1IP1 (PDZK1 interacting protein 1)
- PLS1 (plastin 1)
- PNPO (pyridoxamine 5'-phosphate oxidase)
- PPARA (peroxisome proliferator activated receptor alpha)
- PRDX3 (peroxiredoxin 3)
- PTPN3 (protein tyrosine phosphatase non-receptor type 3)
- SDHB (succinate dehydrogenase complex iron sulfur subunit B)
- SDHD (succinate dehydrogenase complex subunit D)
- SEPHS2 (selenophosphate synthetase 2)
- SEPSECS (Sep (O-phosphoserine) tRNA:Sec (selenocysteine) tRNA synthase)
- SGK2 (serum/glucocorticoid regulated kinase 2)
- SHMT1 (serine hydroxymethyltransferase 1)
- SLC16A4 (solute carrier family 16 member 4)
- SLC17A1 (solute carrier family 17 member 1)
- SLC2A9 (solute carrier family 2 member 9)
- SLC37A4 (solute carrier family 37 member 4)
- SLC39A5 (solute carrier family 39 member 5)
- SLC67A1 (solute carrier family 67 member 1)
- SLCO4C1 (solute carrier organic anion transporter family member 4C1)
- SUCLG2 (succinate-CoA ligase GDP-forming subunit beta)
- TINAG (tubulointerstitial nephritis antigen)
- TMED5 (transmembrane p24 trafficking protein 5)
- TMEM139 (transmembrane protein 139)
- TMEM176A (transmembrane protein 176A)
- TMEM176B (transmembrane protein 176B)
- TMEM70 (transmembrane protein 70)
- TPK1 (thiamin pyrophosphokinase 1)
- TRAM1 (translocation associated membrane protein 1)
- TRIM10 (tripartite motif containing 10)
- TTC38 (tetratricopeptide repeat domain 38)
- UQCRC2 (ubiquinol-cytochrome c reductase core protein 2)
- USH1C (USH1 protein network component harmonin)
- XKR9 (XK related 9)
